# Churg-Strauss syndrome

Organism: Homo sapiens
Source: Rat Genome Database disease ontology annotations
Evidence codes: IDA direct assay; IEP expression pattern

A vasculitits that is systemic vasculitis realized as blood vessel inflammation and has symptom asthma along with hay fever, rash and gastrointestinal bleeding.

Genes annotated directly (6):
- GDNF (glial cell derived neurotrophic factor): IEP PMID:9853108
- STAT3 (signal transducer and activator of transcription 3): IEP PMID:22772323
- IL5 (interleukin 5): severity, IEP PMID:22772323
- VTN (vitronectin): IDA PMID:12126637
- CCL26 (C-C motif chemokine ligand 26): IEP PMID:21266446
- GFRA1 (GDNF family receptor alpha 1): IEP PMID:9853108

Identifier: DOID:3049
Synonyms: allergic angiitis; Allergic Angiitis and Granulomatosis; Allergic Granulomatosis; allergic granulomatosis angiitis; Allergic Granulomatous and Angiitis; Allergic Granulomatous Angiitis
Parent terms: is a Granuloma; is a Anti-Neutrophil Cytoplasmic Antibody-Associated Vasculitis
